# NKRF (NFKB repressing factor)

Organism: Homo sapiens
Source: ChEA3 tissue library, circulatory
Content: genes co-expressed with the factor in samples of this tissue

Co-expressed genes (300):
NIP7, WBP11, TIMCC, BRIX1, HNRNPAB, GLOD4, ARPC5L, DKC1, DNAJC2, GLMN, NUFIP1, CEP72, PSMC3IP, NOP58, PPIH, MED10, BRD7, PA2G4, RUMY2, TTC4, NOP16, MND1, SF3B2, YEATS4, AATF,
COPS3, RPA3, ZNF473, E2F6, RPF1, YWHAB, SPAG1, SLBP, P2RX5, SYT8, NOP56, CCT2, DNAJC7, GON7, MAPRE1, GNL3, PARL, FAM241B, UTP4, BTG3, SNRPA1, NOP2, EZH2, AUNIP, DNAJC8,
RRP1, RUMY4, EMG1, LYAR, CDK2, EBNA1BP2, MISP, NASP, GPATCH4, RABIF, DDX27, GTPBP4, CDHR1, TUBA1C, NOL7, HMGB2P1, YBX1, SSRP1, HSPD1, GRPEL1, NSUN2, PRIM1, TMEM238, TAF4B, WDR12,
CKS1B, SLC25A5, MRPS17, BATF3, PTGES3, RP4-583P15.14, UBIAD1, HYLS1, PLS1, AP000580.1, MTFR2, HAT1, BUD23, TIPIN, C5orf34, TPM3P6, PLP2, CTNNBL1, PARP2, TRIP13, SETD9, RPA2, CDCA5, WDR5, GLRX3,
MT1F, RSL1D1, NUDC, RANBP1, GPR3, FBXO43, RUMY1, RHEBL1, GINS4, LTV1, PRPF31, SGO1, ISG20L2, EIF3J, CHMP4C, RPS6KA1, GNL2, KIF4A, HNF1B, TUBA4A, SLC25A13, TEDC1, ENTR1, APOBEC3B, PDCD2L,
RP4-635E18.9, DCLRE1B, UCHL3, MTERF3, UBE2C, RFC2, OIP5, PIMREG, RFC5, E2F2, UBE2FP1, DPM1, CHAF1B, CENPH, MRTO4, BTF3, MYBL2, C8orf33, GPRC5D, PRDX1, ZBED2, NR2C2AP, NSUN5, EXOSC9, BYSL,
RAE1, KIF2C, TCOF1, ZNF860, HJURP, TRAIP, SMNDC1, DBF4, CCT4, CCT5, DNAJB6, AURKA, C19orf48P, POLE3, CFAP20DC, CENPN, CEP15, TPX2, AKIRIN1, UTP3, WDR62, MANEAL, DUSP9, DLX1, PKMYT1,
FAM81A, DONSON, EGR4, MT2A, SUV39H1, FBXO5, METTL1, CDCA8, RIOK1, MTCP1, TRIP4, RPA1, CHRNA5, ABITRAM, PLK1, SLC25A33, IFNLR1, DHDH, AC243687.1, TOMM34, VRK1, SPINT2, CEBPZ, SHLD1, CENPV,
HOXC9, CDT1, SCNM1, NOLC1, MRPS35, RAC1, TIMM17A, DLX4, CCNO, GINS2, RP11-501C14.7, NCAPG2, AIFM1, EIF3M, DIAPH1, NDUFS6, COCH, RTN4IP1, PITPNA, RINT1, CTD-2124B8.2, IQCB1, NDUFS3, CENPA, CYP27B1,
CENPM, ORC1, ABCF1, CCDC86, CTSV, PHF21B, ZNF600, TOMM40, CSPG5, RPS19BP1, DNAJC9, CRIP1, PFN1, HSD17B10, HENMT1, DISP3, MELK, PDRG1, CDCA3, PMS2P5, SUPT16H, ZBTB2, CDC25A, TIGD3, MPHOSPH10,
FANCA, TUBB4B, RBBP8, PRSS22, HNRNPA1P16, NEUROG2, TERT, AC004381.6, HAUS8, CENPU, S100A2, ENO1, USP43, PCNA, CACYBP, ZWINT, POC5, KRT8, AK2, LRRN4, KIF18B, SYP, IFT56, E2F1, NBEAP3,
GSPT1, ZMAT2, TMED6, ATP5F1B, CDK5RAP1, PTTG1, UBE2S, KCTD14, AURKB, RP13-685P2.7, EXO1, MNX1, NUDT1, ADGRB1, OTX1, PTPMT1, NCBP2AS2, ACTL6A, RUMY3, DDX20, DDX12P, DTYMK, SLC25A19, CAMSAP3, CDC20
